microRNA set: trans-synaptic signaling by neuropeptide, modulating synaptic transmission (GO:0099551)
Species: Homo sapiens
Database: miEAA, GO Annotations indirect mature

microRNAs (6):
hsa-miR-204-5p hsa-miR-145-3p hsa-miR-22-3p hsa-miR-581 hsa-miR-335-5p hsa-miR-200c-3p
